Organism: Rattus norvegicus
Source: Alliance of Genome Resources disease annotations
Evidence codes: IEA electronic annotation

Associated genes (17):
- Calm3 (calmodulin 3): implicated via orthology, IEA based on CALM3 (Hsa)
- Corin (corin, serine peptidase): implicated via orthology, IEA based on CORIN (Hsa)
- Fhod3 (formin homology 2 domain containing 3): implicated via orthology, IEA based on FHOD3 (Hsa)
- Klhl24 (kelch-like family member 24): implicated via orthology, IEA based on KLHL24 (Hsa)
- Mybpc3 (myosin binding protein C3): implicated via orthology, IEA based on MYBPC3 (Hsa)
- Myh13 (myosin heavy chain 13): implicated via orthology, IEA based on Mhc (Dme)
- Myh15 (myosin, heavy chain 15): implicated via orthology, IEA based on Mhc (Dme)
- Myh3 (myosin heavy chain 3): implicated via orthology, IEA based on Mhc (Dme)
- Myh4 (myosin heavy chain 4): implicated via orthology, IEA based on Mhc (Dme)
- Myh6 (myosin heavy chain 6): implicated via orthology, IEA based on Mhc (Dme)
- Myh7 (myosin heavy chain 7): implicated via orthology, IEA based on Mhc (Dme)
- Myh7b (myosin heavy chain 7B): implicated via orthology, IEA based on Mhc (Dme)
- Myl2 (myosin light chain 2): implicated via orthology, IEA based on MYL2 (Hsa)
- Myl9 (myosin light chain 9): implicated via orthology, IEA based on MYL9 (Hsa)
- Tnnt2 (troponin T2, cardiac type): implicated via orthology, IEA based on TNNT2 (Hsa)
- Tpm1 (tropomyosin 1): implicated via orthology, IEA based on TPM1 (Hsa)
- Trim63 (tripartite motif containing 63): implicated via orthology, IEA based on TRIM63 (Hsa)

Further genes annotated to more specific terms (26):
Acta1, Actb, Actbl2, Actc1, Actg1, Actg1l1, Alpk3, Cav3, Csrp3, Flnc, Jph2, LOC102552318, Myl10, Myl11, Myl3, Myl7, Myo6, Myoz2, Nexn, Pln, Prkag2, Tcap, Tnnc1, Tnni3, Ttn,
Vcl

Disease: familial hypertrophic cardiomyopathy
A hypertrophic cardiomyopathy that is characterized by thickening of the heart muscle and has material basis in autosomal dominant inheritance of one or more gene mutations.
Identifier: DOID:0080326
Synonyms: familial asymmetric septal hypertrophy; familial hypertrophic cardiomyopathies; familial ventricular hypertrophy; hereditary ventricular hypertrophies; hereditary ventricular hypertrophy; obstructive asymmetric septal hypertrophy
Parent terms: is a hypertrophic cardiomyopathy; is a genetic disease
Child terms with annotated genes: hypertrophic cardiomyopathy 27 (1); hypertrophic cardiomyopathy 1 (3); hypertrophic cardiomyopathy 2 (1); hypertrophic cardiomyopathy 3 (1); hypertrophic cardiomyopathy 4 (1); hypertrophic cardiomyopathy 6 (1); hypertrophic cardiomyopathy 7 (1); hypertrophic cardiomyopathy 8 (1); hypertrophic cardiomyopathy 9 (1); hypertrophic cardiomyopathy 10 (4); hypertrophic cardiomyopathy 11 (7); hypertrophic cardiomyopathy 12 (1); hypertrophic cardiomyopathy 13 (1); hypertrophic cardiomyopathy 14 (1); hypertrophic cardiomyopathy 15 (1); hypertrophic cardiomyopathy 16 (1); hypertrophic cardiomyopathy 17 (1); hypertrophic cardiomyopathy 18 (1); hypertrophic cardiomyopathy 20 (1); hypertrophic cardiomyopathy 26 (1); hypertrophic cardiomyopathy 25 (1); autosomal dominant nonsyndromic deafness 22 (1)
